Organism: Caenorhabditis elegans
Source: Alliance of Genome Resources curated wild-type expression

Genes expressed here (35):
- alr-1 (Homeobox ARX homolog alr-1): (L4 larva Ce, in situ reporter) PMID:32814896
- ced-10 (Ras-related protein ced-10): (Nematoda Life Stage, in situ reporter) PMID:11714673
- ceh-100 (Homeobox domain-containing protein): (L4 larva Ce, expression assay) PMID:32814896
- ceh-13 (Homeobox protein ceh-13): (L4 larva Ce, in situ reporter) PMID:32814896
- ceh-18 (Homeobox protein ceh-18;POU domain protein): (L4 larva Ce, in situ reporter) PMID:32814896
- ceh-20 (Homeobox protein ceh-20): (L4 larva Ce, expression assay) PMID:32814896
- ceh-21 (Homeobox protein ceh-21): (L4 larva Ce, in situ reporter) PMID:32814896
- ceh-30 (Homeobox protein ceh-30): (L4 larva Ce, in situ reporter) PMID:32814896
- ceh-38 (Homeobox protein ceh-38;One cut domain family member): (L4 larva Ce, in situ reporter) PMID:32814896
- ceh-39 (Homeobox protein ceh-39): (L4 larva Ce, in situ reporter) PMID:32814896
- ceh-41 (Homeobox domain-containing protein): (L4 larva Ce, in situ reporter) PMID:32814896
- ceh-44 (Homeobox protein cut-like ceh-44): (L4 larva Ce, expression assay) PMID:32814896
- ceh-48 (One cut domain family member): (L4 larva Ce, in situ reporter) PMID:32814896
- ceh-58 (Homeobox domain-containing protein): (L4 larva Ce, expression assay) PMID:32814896
- ceh-74 (Homeobox domain-containing protein): (L4 larva Ce, in situ reporter) PMID:32814896
- ceh-82 (Homeobox domain-containing protein): (L4 larva Ce, in situ reporter) PMID:32814896
- ceh-88 (Homeobox domain-containing protein): (L4 larva Ce, in situ reporter) PMID:32814896
- ceh-89 (Homeodomain-only protein): (L4 larva Ce, expression assay) PMID:32814896
- dop-3 (Dopamine receptor 3): (Nematoda Life Stage, in situ reporter) PMID:33378642
- dve-1 (Homeobox protein dve-1): (L4 larva Ce, in situ reporter) PMID:32814896
- flp-3 (TPLGTMRF-amide): (dauer larva Ce, in situ reporter) PMID:33378642
- ina-1 (Integrin alpha ina-1): (L4 larva Ce, in situ reporter) PMID:31461926
- kin-20 (Casein kinase I isoform delta): (L2 larva Ce, in situ reporter) PMID:31910362; (L1 larva Ce, in situ reporter) PMID:31910362
- lin-39 (Homeobox protein lin-39): (Nematoda Life Stage, in situ reporter) PMID:35226663; (Nematoda Life Stage, expression assay) PMID:31902393; 1 more
- lin-41 (Protein lin-41): (Nematoda Life Stage, expression assay) PMID:35622497
- mab-5 (Homeobox protein mab-5): (Nematoda Life Stage, in situ reporter) PMID:35226663; (L4 larva Ce, in situ reporter) PMID:32814896
- npr-1 (Neuropeptide receptor npr-1): (Nematoda Life Stage, in situ reporter) PMID:11896167
- nsy-7 (Transcription factor nsy-7): (L4 larva Ce, in situ reporter) PMID:32814896
- unc-25 (Glutamate decarboxylase;Glutamate decarboxylase 1): (Nematoda Life Stage, expression assay) PMID:27740909; (Nematoda Life Stage, in situ reporter) PMID:9880574; 2 more
- unc-30 (Homeobox domain-containing protein;Homeobox protein unc-30): (Nematoda Life Stage, expression assay) PMID:31902393; (L4 larva Ce, in situ reporter) PMID:32814896
- unc-46 (Lysosome-associated membrane glycoprotein 5): (Nematoda Life Stage, in situ reporter) PMID:33378642; (Nematoda Life Stage, in situ reporter) PMID:27740909
- unc-47 (Vesicular GABA transporter): (Nematoda Life Stage, in situ reporter) PMID:27740909; (Nematoda Life Stage, in situ reporter) PMID:9349821; 1 more
- unc-55 (Nuclear hormone receptor unc-55): (Nematoda Life Stage, in situ reporter) PMID:23376536
- unc-62 (Homeobox protein unc-62): (L4 larva Ce, in situ reporter) PMID:32814896
- zag-1 (Zinc finger E-box-binding homeobox protein zag-1): (L4 larva Ce, in situ reporter) PMID:32814896

Structure: VD3
Ventral cord motor neuron, innervates ventral body muscles, probably reciprocal inhibitor
Identifier: WBbt:0004605
Parent terms: is a ventral cord neuron; is a VD neuron
